Organism: Homo sapiens
Source: Harmonizome dataset ENCODE Transcription Factor Binding Site Profiles (part 1 of 3)
Set type: transcription factor binding site profile
Association: gene-transcription factor binding site profile associations by binding of transcription factor near transcription start site of gene in cell line
Measurement: transcription factor DNA-binding by ChIP-seq

Genes (7673):
ETFB, PCDHGA9, CFAP58, CDC7, PRMT1, CELF5, PRKCSH, CMPK2, SLC22A8, CCDC57, PDE9A, SPATA31C2, NTS, RAD51L3-RFFL, MIOX, LINC01600, SERPINE2, PRDX4, PDS5A, MOB3B, BMP2K, ST3GAL5, STAG2, DALRD3, ARHGEF17,
SLC25A42, STIM2, SLC31A2, THAP8, SLX1A-SULT1A3, COL26A1, GON7, PGM2, NOS1AP, PLAU, ST8SIA1, SOX18, WDFY3, UNC5CL, FKBP3, ZNF280B, RCAN2, SPPL3, MFGE8, JUND, CPSF7, ERCC5, GYPE, P4HA1, MYNN,
PCDHGB5, STK26, MIR1281, CDC20, SYT12, MRPL30, EPHX1, MCM10, SH2B1, MIF4GD, TMC4, SLC35F2, ZMYND19, GRAMD1C, TRPC4, CD300LB, TMT1B, PSMC5, TRA2B, DHRSX, GNPDA2, JMJD1C, CHRNB4, TBX10, TMEM116,
ZNF890P, SRCIN1, TIGD4, PEBP4, PI4K2B, OAT, TDRD7, SYMPK, SNORD115-48, IGFBP6, IPO8, NR2F2, IRAK4, LINC00486, FHIP1A, SAXO6, STARD3, TLR10, PITPNC1, PELI3, VAV2, ZNF460, OTUD7B, POM121L2, ARL2BP,
PRAMEF2, PPRC1, ZNF185, UBXN4, ACTB, HES4, MS4A10, TBC1D15, APBB1, CAPN1, ADCK5, SETBP1, UCKL1, LINC00339, OARD1, MIR200C, BLOC1S5, PIK3CA, C19orf44, PILRA, CUTC, GOLT1A, OCSTAMP, ANXA2R, ZNF518A,
TMEM109, ATF4, SLC25A15, THAP10, TMEM232, ZNF140, NONO, SEBOX, BCL11B, SMAD3, SNX18, VASP, ADAMTS14, SUGCT, RANGAP1, TIGD6, GCH1, PSCA, AKR1B15, ENPP1, ADGRB2, CARNMT1, TNFSF12-TNFSF13, MIR193A, SH2D4B,
MIR4687, IGSF22, COXFA4L3, CLDND2, DPYSL5, CCT3, LOC284950, IL12B, SAMD4A, IL36R, B3GNT5, RELN, ALPK3, DDIT4, MIR4767, FRA10AC1, RFPL2, JAG1, SYT17, PANK3, USP21, GPRC5A, NEUROG2, JMY, CCKBR,
PCDHB3, NOC3L, SLC6A10P, MIR4761, GALT, PANK1, P2RY11, ANO3, C20orf96, FRG1, ZNF638, HCN1, TECPR1, ARID5B, TBX3, PRAC2, VPS33B, MED12L, WSCD1, MAPK1IP1L, CORO2A, KHSRP, GPR50, CHST11, GSTT1,
CYC1, ARFIP1, RBM4, CCDC97, MIR3613, ALG3, MORC2, ISYNA1, ERI2, FGFR1, RPL3, IER3, FOS, CENPO, HERC5, SLC13A5, SNORD32A, LGI4, ENKD1, SCGB2A2, HNRNPH1, EPAS1, ACAD11, SLC4A9, LOC93622,
PSMD8, USP2, GID4, CD276, FER, SF3A2, SNORD95, TMEM63A, DNAJC16, HFM1, ANKFY1, PYCR3, SEC13, PPARGC1B, ITPRIPL2, LAMB2, RTN4RL1, PNRC1, PSG8, HTR1E, OR2A14, PDCD1, ADD2, GRK4, FSTL3,
ERICH6, HIBCH, RESF1, HECA, DAD1, IMMP2L, HSDL2, RAB1B, CCDC30, PHLDB1, RP9P, SLC35E2A, TP53I3, B3GAT3, MYOF, PRSS56, XTBD1, MIR532, NOMO3, SRRM3, SLC16A6, C6orf132, GRHL1, LOC284395, SNRPD1,
MYO1G, CXCL2, HTR1B, CEBPB, CD81, SEMA4C, DNM1, SNX16, ZFP36L1, SLIRP-OT1, FRMD6-AS1, MIR4746, BCAP31, LOC100128076, NPTXR, TPRA1, POLA1, TYW3, PLCL2, ATL2, CDC26, MIR4757, TMBIM1, GINS2, PERM1,
EFNA4, FKBPL, MSI1, IARS1, PLPP6, SUN5, GMFB, CCR1, MGC16275, OSBPL7, TCN1, BRPF3, PIGV, CCDC110, PBLD, ARHGAP5, GCDH, WNT2B, SPAG17, DMAC2L, PROB1, TSNAXIP1, SFTPA2, RDH13, PSMC3IP,
ARMC10, TMEM259, CLEC11A, TTLL4, FAM86EP, ACP2, HAX1, CSGALNACT2, SRPX, PPBPP2, GLUD2, RLF, FBXL14, TMEM54, RAD54B, LASP1, LRRC32, PIPOX, AGO2, TLCD4-RWDD3, NCOR1, USP3, CPNE7, CA2, RTCB,
GRM8, CCDC102A, COL5A2, PCDHB14, WDR74, CHD2, SZRD1, TSPAN16, EEF1D, FANCF, ANKRD40, MIR3197, PPL, MPND, OR1N1, CD58, TRAPPC10, NUDT22, RIMS3, CXXC5, MRPL11, KLF1, CCDC184, EHD2, CDK11A,
SMNDC1, HTR1D, RPL41, ASF1B, PITPNA, TMC7, HMCN1, SEPTIN7, LIN52, CFDP1, EPHB3, GULP1, ABHD13, HPRT1, RNF111, FOXM1, TMEM230, RAD52, MACF1, NUDT19, ZNF814, ALG5, RTBDN, PPP1R7, IFIT3,
CD2BP2, DNER, ETS2, PRRC2C, BRD3OS, NEMF, SNORD115-47, WNT10B, KCNJ6, MIR26A1, MIR142, NTAQ1, TTYH1, SNX25, IFT172, HEYL, HMG20A, ALDH5A1, MED20, DYNC2H1, CEP135, M6PR, CXorf38, WBP2, NOP14,
THEM5, QPCT, ARAP1, SYS1, MIR638, TMPO, LOC154449, SNORD139, ADCY5, SNORD50A, IL11RA, API5, CDS2, MRPS2, ELOA2, STXBP4, GLIPR1L1, GBX2, GRSF1, CLEC12B, FES, TOMM34, DOK2, TMEM59, FEM1B,
CD83, NAT2, POP7, MPLKIP, HMMR, MMAA, UBR5, SNORD100, PRKCZ, SYNM, PJA2, LOC100131655, MRPL46, CDKL1, CYP3A7, WDR45, TAF12, EEA1, ZNF7, MVB12A, JKAMP, TPTE2P3, WNK1, F5, SPART-AS1,
MICAL1, CFAP251, UBQLN4, RAD17, FAM47E-STBD1, MTCP1, KDM6B, ADGRL1, EIF1AD, DTD2, HMGB3P1, STING1, UST, ZNF335, KATNA1, RASAL1, KBTBD2, BASP1-AS1, MORF4L2, DDX46, HDHD5, CCP110, APP, ICAM5, KIAA0040,
MIDN, WDR33, PDZD9, MLEC, PDE3B, CCT7, NDE1, GAREM2, FBXO31, ARPP19, ZNF20, CAMKK1, CD209, TYSND1, MIR4262, VPS35, NRARP, SLC10A4, MIR4436A, LOXL1, EEF2K, SLC22A11, PPP6R2, URB1-DT, KRT15,
EPHB2, DYNLL2, MYO3A, TNFRSF11A, DSEL, MLF2, MTERF1, KIF2B, HACD1, TRDMT1, MAP3K5, MIR4633, HEPACAM, PLXNB3, DNMBP, GHR, ASB3, CPXM1, NDUFB10, IFT22, RGS6, CDK5, CABLES2, XXYLT1, ABHD8,
CDC37L1, ACKR5, TRADD, SNX2, UBE3A, TTC22, HSPB9, NPPA-AS1, PPP1R15A, ERBB2, ATOH8, UGDH, TWF2, ADAP1, INIP, EPX, PHLDA1, SAMD3, FKBP10, VWDE, CDC14A, ZNF621, LPCAT3, ANO5, ZNF282,
GTPBP3, MIR4324, EOGT, GSPT1, ITGA6, SARAF, ZSWIM4, TMEM74B, UGT2B15, DET1, CD6, L2HGDH, NDUFB11, FAM171A2, COX11, KIAA1143, NME1, ROBO4, MIR3191, BRAT1, TUBB3, FUNDC2, RRP9, SPP1, NEBL,
LKAAEAR1, CCDC180, GOT2, BTBD17, KIAA1191, ECI1, U2AF2, PLOD3, DHX34, HNRNPF, MIR4500HG, HLA-DRB6, COL11A1, ATP6V0B, MIR1245A, ALG1L1P, QRFP, BCAT1, SYCE3, LINC00239, ELMOD1, DLX1, CACYBP, RPL36, LOC653486,
SPACDR, IGSF9, KMT5A, ZNHIT6, SUSD2, CITED4, LINC03040, SYTL2, PRSS12, MLLT10, TCAIM, NSG2, ZNF652, NBPF10, MIR3194, SRPK3, ZNF607, ABHD1, RPP25L, TMEM127, FOXN2, CDK5RAP3, MIR138-1, CIDEA, PCNA,
PRKACB, MIR4783, NANS, PHF19, ORAI3, ESPL1, BOD1L1, MIR3198-2, CPEB2, ASCL2, B4GALNT1, STARD13, ZNF25, SDC3, NDST2, MORN4, TIMM10, FGF8, TPTE2P6, LOC100130417, TARBP2, SEPTIN4, MYL6B, DISP2, MIF,
HAS3, MAPK8IP1, MAFA, SIRT5, IFITM1, TSPAN4, BOLA3, VRK3, MRPL54, ADAMTS19, IKBKB, RNF217-AS1, TWF1, PLEKHG4, DMTN, TMEM60, SLC39A8, GPX8, PAN3-AS1, CXADR, HTRA2, SRRM2, FAM76A, RBCK1, HAO2,
PRNT, DTL, PRSS35, SUMF2, DNMT3B, CHMP2A, MRPL39, MRPL12, LRRC61, NEURL1B, VSTM2L, HBA2, ADPRS, CASKIN1, RHPN2, MYEOV, SMPD4, PAPOLA, TRMO, MKNK1, OTOF, RHOV, ZNF821, GFM1, UBALD1,
ZEB1, BACE2, ZBED5, ZFP36, COL8A2, SMPX, CCPG1, AAMDC, SPRR1B, ZNF775, ZNF14, NECAB3, THOC2, SHROOM1, KDM6A, EPB42, CTDSP1, IFITM5, TRPC3, PUF60, PCDHGB7, TRAPPC12, UTP3, GFM2, TAGLN2,
CACNA2D2, ITGA10, MIR937, CADM2, MIR663A, RERG, VTRNA2-1, ARL6IP6, TBC1D16, ABHD5, CRK, TMEM213, TUBG1, ZGLP1, RFC2, TOMM20L, H19, RAD50, POLR3G, IFT81, RGL4, AJUBA, GPN3, TPMT, HIGD1C,
PCDHA1, HSP90AB1, MEGF8, MIR3939, RNF220, ACOT1, ANXA7, LOC284080, IGF2, ZNF540, RTN4, STIM1, EFHD1, GLIS2, MID1IP1, TBCC, LYPLAL1, NUSAP1, SCAF8, TMEM106B, ZBTB48, TAS2R38, CCND1, FTSJ1, LIN7C,
STRBP, PISD, TNFRSF10A, MET, POLH, MYLIP, MCMBP, ZNF627, NOL11, STMP1, ICA1, XYLB, SLC20A1, PTPN7, AIG1, TRAPPC14, ZBBX, NCCRP1, MST1P2, ZNF436-AS1, H2AC8, CAPRIN2, PHF13, ZNF383, FAM53A,
SLC35B1, FABP6, FLT3LG, ZNF22, VPS36, DVL1, GUSBP4, FBL, SLC39A13, RPS6KA5, NASP, EIF2D, QTMAN, POLQ, UFSP2, ZNF702P, BHLHE41, PSMA7, SLC36A1, NCOR2, KCNJ18, VAMP4, H4C15, SOX21, LINC02210,
PRKAR2B, TRIM47, DYNC1I1, MRPS6, CGB7, PTPRF, FDX1, RNF126, SDK2, CYB5D1, SLC2A10, VPS4A, SNORD115-21, IL13RA2, FOXA3, CTU1, SLCO3A1, ARSK, GPS2, HOXA5, TMEM185A, ZNF823, ERCC6, CILK1, XDH,
TMEM92, SRRM4, PIK3R2, PPP5C, FBXO43, ZNF554, CDC42BPA, IPO13, AAA1, TAS1R1, ZNF791, CEP57, GCHFR, OR2B11, MAP4K2, PDIA5, SPAG4, WHAMM, SETDB2, THBS1, FERMT3, CBFA2T3, SOX17, EPOP, LENG1,
RNU5D-1, FAM226A, SLC1A4, SERTAD3, SAMD11, C16orf82, VCF1, PPY, RCVRN, IGFBP4, IFIT1, SLC25A5-AS1, SLC32A1, MRPS30, ATL1, ARSB, RNU11, ZBTB33, STK40, INKA1, CCDC90B, URM1, MIRLET7I, DENND4B, PFKP,
RBM34, SHISAL1, RMRP, PDCL3, TMEM121, MIMS1, MTOR, EEF2, DEFB132, GDPGP1, IPO7, WDHD1, CARINH, PSMB4, RNF122, GRIK3, ZRANB3, TP53I11, HLX, NDUFAB1, COX7B, MIR1226, ZFTA, PCNX1, ISCU,
ZNF3, MARK3, PIP4P2, VMA22, SLTM, FZD8, CITED2, TPM3, C9orf78, PLEC, SLED1, AP3M1, ZNF204P, OR2T1, BAHD1, PSRC1, SLC30A10, SMIM3, RDH10, COPS5, LOC100507577, RDX, RFFL, STARD8, MRPL4,
LZIC, MIR3651, PRKAB1, ZNF691, IQCC, KLHL22, PCDHB2, RAPH1, MIR3158-1, LYZL6, INTS3, EXT2, DUSP5, MAGED1, EMP2, LPCAT4, C1orf141, ZFPM1, CRYBB2P1, MIR301B, MIR4674, RBPMS, LYSET, GUSB, NKAIN2,
SUDS3, GSTM4, TMEM191C, ADCK1, PRPS1, PCDHGA1, POU4F1, LOC253044, DBNDD2, GPR155, HNRNPA3, USP47, NELFB, OSTF1, ELK4, RNF14, IFT46, FIBCD1, PTBP3, UQCRQ, CACNA1B, RPRM, AP1B1P1, SF3A3, SLIT3,
TESMIN, APOM, HIPK1, ZNF449, ARFGAP2, CHSY1, TTC7B, FAM86B2, STK3, KCNAB2, NIPAL1, KLRC4, SNORD101, ATP8A2, MIR4638, MIR4733, SNORD115-7, MAZ, APOBEC3C, TCFL5, APBB2, WFDC9, GALE, SPIDR, TOE1,
UBE3D, LOC286190, UBE2F-SCLY, CTBP2, NT5C, LOC440700, UPF3A, DUSP14, INE1, TPBG, RORC, MAP3K12, INTS14, C5AR1, COL6A4P1, CCDC59, SPAG9, PANK2, TMEM260, NDST3, PLBD2, SH2D5, PCDHGA5, IRF3, VCAN,
JRK, MSRB3, TMEM41A, GNPDA1, PLAGL1, TEX264, SNORA37, GSTA4, TPRG1L, CCL1, SDF4, TUFM, ZNF786, DARS2, LMNTD2, TIGD5, GBX1, ZNF112, ADAMTSL5, HAUS5, ESCO1, HACE1, LARGE2, D2HGDH, NABP2,
ZW10, RPL36A-HNRNPH2, TM7SF3, SMIM11, UPK3A, MRPL23, CCDC69, SMIM13, PSG6, CYB561D1, LOC100268168, C10orf95, MRGPRG, TMSB4X, ITPKA, COG2, C6orf141, PDE5A, C1orf54, BATF3, MIR4439, CA13, HROB, MMACHC, PRKCE,
XKR9, MSC, TBX18, B3GALNT2, MAGEA9, ZFP14, SHC4, PPFIBP1, CLCN3, PCDHA8, EMC9, WDR91, PAGR1, ARL8B, ZNF219, C2orf66, ARPC3, CSTB, LOC100294362, SOX12, LPIN3, WNT7B, ZNF692, PRDX1, AP3S1,
SNORD33, FAM111A, MYLK-AS1, SLC38A4, PEX1, SRSF4, SLX1A, SIK3, TRIM46, NUP205, RPP14, WNT8A, C1orf56, GALNT11, MIR1224, SSBP3, VTRNA1-3, CYP4V2, PRR23C, NPRL3, CNTFR, LINC02870, LRFN2, FAM181B, PPFIA1,
PLEKHJ1, LOC728743, SNORA64, ZNF76, TDP2, PANK4, TENT4A, CERS1, DNAAF2, ZNF564, MYO18A, TRIM38, TDRD12, AP1AR, MYO1F, DGCR6, SLC26A2, IGF1, OPN5, DDX5, ARID2, ST6GALNAC4, GRPR, FA2H, RBM15B,
RIC8B, EIF1, PHC3, CPNE2, UQCC4, TUBBP5, MON1B, AP4B1, SVIP, YBEY, GALR2, NUDT4, GCFC2, CYS1, ANXA3, FUT2BP, SPRR2A, CRABP2, TXNDC16, MORN3, APPL2, DNAAF1, MIR548A2, MFSD11, ZNF580,
REPS2, HMGN2, CEACAM3, BHLHE40, PDGFRL, IL12A, WBP4, NSMF, MIR596, ACTL8, ARSI, FOXD3, RAG1, TTC3, STOM, LY6K, HARS1, CSH2, AGT, CALM1, DOP1A, SMARCC2, OGFOD3, CETN4P, SNAR-F,
PRCD, LHB, MATN1, CASP2, PHF11, PLRG1, CDC34, CARS1, MAGEA9B, FAM194C, ZNF670, CYB5R1, RGPD6, MEGF10, NRXN2, FCRLB, PAK6-AS1, GAS1, GTF2E2, CCS, MYO1H, MCM3AP, LOC644838, CALML3, INAFM1,
ALG13, CLCNKB, TTC14, U2AF1, SLC22A7, ACBD6, HR, FAM162A, CHMP6, CDC25B, PRP4K, SPATC1L, CST9, EFCAB12, TEKTIP1, BLOC1S3, KL, RUBCNL, LOC100505918, GALNT13, ZNF648, UBXN6, MAN1A1, PRM2, BCAT2,
MUTYH, INTS8, GTF2F1, PLEKHA6, CRPPA, TMEM144, RHOA, CTSD, WIPF2, VKORC1, HSPA4L, ANO8, CHEK1, TCERG1, OR51M1, IFNL3, VTA1, ECHDC2, SLC66A3, OSBPL8, SRC, CT62, PIN1, SBK2, RPL39L,
FYB2, ATP6V0A1, LSM11, GPRASP1, FOSB, TYRO3, NFKB1, MSN, STAMBP, OSBPL9, TSSK6, LOC100132111, PNKD, PSMD6, MAFG, ELFN1, CYP2R1, FOXA2, ARMH3, RYR3, NUDT15, H2BC9, KDM7A, PEBP1, POLI,
NPC2, TPM4, STXBP3, AGRN, TTLL3, LOC100507651, ELP6, ZNF837, MTNR1A, MAP2K7, TXNL4A, LOC388553, CFAP418, RPP30, LONRF3, LRRC3C, SUPT3H, KIFC3, PSTPIP2, IRAK1BP1, NANP, UTP14C, IFT25, MIR181C, IL1RAPL2,
FGF2, OR2A4, APLN, STN1, ARK2N, TMEM31, MEF2D, CELF3, TSEN2, EEF1A2, GXYLT2, SUGT1, SCARNA16, MIR1322, LRRC49, ANXA5, GTF2IRD2B, H3C10, FKBP8, OR8G1, ZNF618, SLC12A9, MAPK11, PDGFB, RABGEF1,
LHFPL7, NUDCD3, ABCD4, NOMO1, CNDP2, CTHRC1, HSPA1L, GPR108, ARHGAP40, PTGDS, OR8G2P, POMK, NUAK2, NEK5, NAXD, PARM1, LEO1, SNORD116-3, SRM, SELENOS, SPMIP4, ZNF436, DPP8, IGFBP3, FSCN2,
MB, LYL1, DFFB, RNF112, RUSC2, PPAT, TNIK, TAFA2, MXD1, BLVRB, FAM124B, SCGB2A1, MTFR1L, MAPKBP1, DRC2, LRRC71, MAOA, SREBF1, SYNPO2, RTL8B, RCOR3, GPRC5B, LOC100505658, EPB41L4A-AS1, UCN3,
RNU12, NFAT5, KHDRBS3, CAMSAP3, RPS15, LOC284009, DNAJC22, CNOT3, CFAP77, EIF4EBP3, CDRT15P3, ACVR1C, IGFBP5, MIR3913-2, ASB12, RBM45, CCDC80, VIRMA, FNDC8, ERVV-1, MCRS1, PRKCQ, BICD2, PMPCB, GMPPA,
GDE1, FAM217B, KMT5B, BAIAP3, DTWD2, FGFBP3, ZMYND10, RNPEPL1, COPE, MTMR6, EDEM2, CCZ1, SCARNA11, ARHGAP22, LRCH1, CCDC124, PEX5, RBM8A, SPRYD4, MYLK4, ENOX1, LOC286437, GALNS, SLC25A4, MROH1,
HBEGF, CBX2, ABCC4, LOC643923, PSG4, AVPI1, BRCC3, TRIR, FYTTD1, FAM225B, IGF2BP3, RFPL3, PLA2G4D, HS3ST3B1, TMEM107, MIR3199-1, MYO7A, PPM1H, CCDC83, IDE, ATOH7, ULK3, MSH3, HYPK, CCNL2,
HLCS, STRADB, MACC1, MC3R, TST, KRT20, MORN5, LINC00221, CCDC71L, ING1, KCNA7, SLC35F1, ZFYVE1, LRP1, H3P6, NXPH4, SEMA5B, S100A1, PCDHB5, SNAR-B1, HDAC5, TIMM23, BNIP1, MTRES1, CFAP299,
EP400P1, GDPD5, CHAC2, ZFAND4, CLTB, PNPLA7, MPG, SERHL2, MSL1, RXRA, SATL1, ZBTB39, KIF21A, ZNF576, NFATC3, CMTM3, CYREN, SNRNP40, ANKRD20A5P, SLC14A1, CABP1, MICAL3, R3HDM1, TEX19, TNFRSF18,
TOM1, RPS17, FKBP1A, MAGEH1, TFAM, TMBIM6, APOO, QRICH1, LMNB1, CHRM1, ZNF592, CNPPD1, MIR4672, NIPBL, SLC25A48, ZNF582, RGCC, USP1, CCNF, CENPN, UBE2D4, EPHA4, SPATA24, GLCE, ERVK13-1,
MIR4683, ATG2A, TRAPPC6A, SNW1, NDUFB7, EXOG, CLPB, SFTPA1, OSBPL3, RALGAPA1, LINC00518, SRFBP1, CPEB3, SAMD1, ASAP1-IT1, CSPP1, LTBP4, MAGIX, LILRA5, COA5, CCL13, TNFSF13B, MTFP1, OR2AE1, SNORA13,
TOMM22, TREML4, TMEM132E-DT, SCRN2, MIR615, TRPC2, NEURL3, ZNF616, SNX13, LRIG1, DNAJC9, UBR2, TTC17, GRN, TMOD1, SNORD52, ZBTB34, ACIN1, ADAMTSL2, RASSF3, ERMP1, KDM1A, STEAP1B, BAMBI, PERP,
DGKD, TRAF2, CEMIP, AMER3, GDF15, CREM, GPR35, PLPPR2, GALNT12, KLHL17, RSBN1L, TMEM258, ANKRD36, PPP6C, SIGIRR, RNASE1, EXOSC1, BCLAF1, SMOC1, NXT1, LRRC75A, EPCIP-AS1, TCF3, ING5, PRSS30P,
SAE1, ZNF706, UBP1, SIK1, ARF6, RAI14, CLIC6, TBC1D10C, HOXB5, MPP2, AGBL1, PAGE1, DMXL1, DNAJC9-AS1, CASTOR3P, U2AF1L4, FARP1, MANF, AIPL1, CDC16, CAGE1, GAA, TBC1D25, RASAL2, TUBGCP5,
MIR25, SNRPC, PSG7, BCL7C, ZNF487, PPFIBP2, SNRPF, PEX7, PRECSIT, SOX13, PCDHB15, ACSM1, ARHGAP27, ACKR3, NUDT8, POU6F1, ELAPOR1, SLC9A1, MIR499A, SEC24B, TMEM51, SGSM3, TTC33, MIR22, ZNF337,
CIB2, MIR33B, SERINC3, LMBR1L, SLC2A8, SNORD54, NFKBIE, GPR152, MIR1538, IGF2BP1, ARL2-SNX15, ARF3, VTI1B, LOC154761, CHST14, FAM66A, IFT20, OR4K2, ZCCHC4, SOST, PRLR, NTRK1, IDUA, NME4, MISO1,
MCF2L, GLA, ELOVL1, FAM24B, NXNL2, SPATA31G1, ANGEL2, RGPD5, CD82, PLEKHG6, EML1, TMEM185B, PSMB10, ODC1, ISY1-RAB43, ZNF585B, SYNGR1, ABHD12, MLLT11, PRIM2, MIR4649, SYT7, STK10, ANKMY1, TMEM114,
TGFB3, CDR2L, CRTC1, TMEM184A, ARID4B, RPS5, PLK3, SNRPD2, SRSF3, FAM66E, LSS, SLC25A5, C1QBP, LRRN3, DOCK11, ARRDC1-AS1, NOPCHAP1, CRNDE, ASIC1, LOC113230, PPP2R5A, SPMIP8, SLC33A2, NSMCE1, OLFML2A,
EGLN2, AP1G2, SNORA71E, UBAC2, KCTD18, IL19, DDX23, ZEB2, THBD, VPS35L, UQCC2, AGPAT2, MACROD1, TIMCC, SURF2, ZC3H13, MREG, MIR1237, DDX10, TPK1, SMYD3, CCNB1, HCRTR1, GAPVD1, THAP7-AS1,
SMG7-AS1, PALM3, EPM2A, PAGE4, PCDHA2, ZBED11, MED4, ESAM, LRRTM3, PLEKHG1, ADRA1A, SYP, CDK11B, UTP25, DOCK6, C1orf115, ATXN7L3, CNEP1R1, PCNT, UBTD2, ZBTB16, ZNRF2, SLC46A1, LOC400927, TNNT3,
PDRG1, ZDHHC4, CST4, RUNDC1, RBM3, TUBGCP4, CALR, C1R, ACSS2, NDUFV1, MAP3K3, CR1, SNORA70, CDON, ZSCAN25, PLEKHA7, TM2D3, GPATCH4, TFAP2A, FAM76B, METTL16, GAL, GP9, MOBP, SLC25A51,
CCDC150, UGT2B17, CORIN, INKA2, CCDC24, SLC5A3, SART3, NCOA3, SPIN2A, SULT6B1, HPCAL1, SSX2IP, DCTN3, SMARCD1, ARHGAP25, MYO1D, FHOD3, FLRT3, TNFSF12, ZNF847P, USP42, RAB21, CCDC40, KLF16, ADCY2,
DKKL1, TMEM242, PHC2, NDUFAF3, RNF43, EIF3C, CLIC4, DOK3, COX8C, CDC42SE1, EIF2B5, SAMD5, ELF5, MOCOS, PDGFA, SAAL1, LILRB3, PKN2, SFT2D3, BCAR3, GEMIN7, MYOD1, WFDC6, MIR197, NMT2,
CD8A, AGAP2, CASTOR1, PPIP5K1, ATM, LOC648691, SCML2, CDA, BTBD7, GEM, GNG5, SLC39A1, CCDC85B, ACBD5, ATP2A3, METRN, RBM10, MOB1B, SACK1D, NWD2, WNT7A, SLC22A4, NEDD4L, LOC339593, DUSP13B,
UBB, FUNDC1, BTF3, SLC23A2, VPS37B, CEBPE, BTN2A1, TRIOBP, MIR184, RNF123, MIR614, USF3, SCG2, ADAMTS3, SCAND3, ARHGEF2, DCLRE1C, CLCNKA, LOC63930, ICAM1, DDB2, GATB, PCM1, ALKBH8, STXBP1,
ANO6, AAAS, KDF1, OCRL, ARHGEF12, TENT5C, NBPF7P, PTHLH, ANTXRL, GNAO1-AS1, LHX4, DESI2, LOC100505978, TMEM272, PTP4A1, RAPGEF3, BRI3BP, HOXC5, ZNF664-RFLNA, ARV1, UNC79, NUP160, CENPL, PEX26, YTHDF2,
VSIG10L, MYL6, ZNF148, RRP8, PDE8A, MICAL2, ATMIN, INS-IGF2, PSME3IP1, TOP1P1, DCTN6, ASB8, FBXL19-AS1, FAHD2A, PSG2, UGP2, DPEP3, COL2A1, MUCL1, LMTK2, CDRT7, FSTL4, CLU, COL12A1, CCDC39,
AP2M1, BMP1, DCXR, ENTREP3, RPS20, HTR5A, EPRS1, TRAPPC11, MPC1, SNORA56, PRMT2IP, RPS4X, WDR13, PSD4, CSK, NTHL1, RPE65, SLC30A1, PEX10, TACR1, TYW5, BEND3, MEG3, TAF6L, TAGLN,
QDPR, CHPT1, MAFF, RPS6KA1, HOMER1, MIR4536-1, VMO1, ATXN2L, ZNF559, TRIM41, RP9, SRXN1, LDB1, LAPTM4B, C20orf141, ARF5, KLHL27, DKK1, ESS2, FCN3, HMGCS1, MIR4784, ACOT13, BEX5, SUSD6,
NOB1, ATG16L2, FAM53B, PSMD11, MIR153-1, TXNRD2, TYW1, ZNF649, JAK1, TPGS2, ZNRF1, MIR3131, MIR3158-2, IRF2BP1, ECSIT, SUN1, DTX2, AAMP, MIR320B1, LIMD1, TRPT1, MMP10, IQCF2, CASP6, ATAD2B,
SLC60A1, MDH2, PSMD14, SEMA6B, MIR3609, VTI1A, NAGA, TMEM80, MIR4514, CA11, TACC3, SLC28A2, FITM2, SP1, BTN2A3P, AJAP1, TSPOAP1, ZSCAN5B, IGSF11, DHRS7, MAGEA8, FXN, GHDC, PCDH8, IKBKE,
OXCT2, SCAF11, CSNK2A2, MUC1, CATIP, LBX2, LOC100130357, MIR3155B, C11orf86, TRIM58, CISD3, FAM182B, PROC, B3GNT9, LENEP, MBLAC2, C1GALT1, EIF3M, TMEM18, NYAP1, ITGA8, PALD1, RFX5, MDC1, POC1B-GALNT4,
F10, THOC5, HES5, ASTL, TMEM44, MRPS34, TERC, NUDT7, CFAP97D1, SH3RF1, LHFPL5, SNORD1C, NME2, PIGU, CYRIB, CCDC137, AGO1, GPR156, HPDL, ANKRD13D, TNFRSF10C, GMIP, DCTD, CDIPT, HS3ST2,
ARFGEF2, WDR82, MAN1B1, ZCCHC9, ABCD2, WAS, KANK2, RND3, PSTK, EIF3J, LZTS2, SHROOM3, TM4SF18, TM6SF1, SLC17A1, PLEKHA3, MIR4513, TOPBP1, CLYBL, TNIP2, CCNT1, TIMM22, VIP, SHB, KCTD20,
ALDH1B1, LOC401463, TCTN3, ALDH1A2, SARM1, CAB39, COL20A1, PTPRN, VPS37D, MFF, DLX3, H3-3A, FAM24B-CUZD1, MPST, ADGRE2, ARAF, PIP5KL1, GPAT2, PARPBP, LAMP2, FGF16, MIR449A, FAM216A, SPATA20, TRAIP,
EOLA2, LEPROT, NFIB, TGFB1, ZMYM4, FOXJ2, ODAD1, EPHB1, SKI, RASL11A, MIR3130-1, LTBP2, HBG2, ARL15, CSNK1G2, MRPL43, RAB26, NAE1, PPP2R2A, DGAT2, ARHGAP19, FCGBP, FLJ41941, KCNC3, LRRC4C,
TDRD3, NUP37, CIRBP-AS1, ZNF689, SLURP1, ADRA1B, JAML, PCDHB9, MIR9-2HG, MIR4291, GABPA, SIRT1, H1-2, PHF7, DACT3, PRXL2C, LOH12CR2, OPTN, TJP1, CCL20, OTUD3, CDK17, MCRIP2, PTPRT, ITGA3,
BTD, LCE1F, NTAN1, FAM226B, REDIC1, LOC389765, MAFB, MTX1, ANO1, CLUHP3, MZF1, APEH, SARS2, PAICS, DGCR2, MIR3190, ENO1-AS1, PRKCH, GPR160, DAPK3, PPIA, MKS1, ABCA2, FOXD1, MAP7,
ANGPTL5, NPAS2, HELQ, IQGAP2, CFAP20, ZFTRAF1, ACTL6A, PHYKPL, SLC30A9, THBS3, BLCAP, MIR708, STAG1, NEURL2, APOBEC3F, TRIM8, TIMM50, SLC12A5, BAG3, KIAA1671, MGAT4B, NEDD4, DCLRE1B, E2F1, TIPARP,
LCA5L, ADAMTS7, COL1A2, SLC26A5, FIS1, PSD3, GCLM, ACYP1, ZNF566, ABCC1, DOC2GP, TSLIG3C, TRAM2, MCTP1, DCAF5, ABCC10, NUDT16L1, CCDC63, RRP1, PLA2G10, GUSBP2, MFAP3L, MIR4540, LINC01465, POLR2D,
FGFBP2, LOC283299, SLC29A1, CTNNA3, MAN2A1, CHRNA7, NPAS4, NOL7, PLCB3, YJU2, KLHL30, EPHA1, MIR4677, ERC1, IKZF3, SGCE, SOD2, RBM46, OAS2, KLHDC10, CFAP69, TMEM50A, MYO18B, TSPAN17, IKZF2,
CTSO, TMEM219, LINGO1, NPBWR1, MAP2, MTFR1, LOC440117, GLOD5, MBD3, NOTCH1, TOMM40L, CBLN2, STX8, UBQLN3, PRMT6, NETO2, NCMAP, FAM78B, CPNE8, PRODH2, KCNJ11, GRIN3B, CCDC142, RPL13AP20, CRMA,
FGD6, TNS1, KCNJ8, PTCH2, LYRM9, FIGLA, UBR7, DDIT3, BASP1, RRAGA, RBM19, KREMEN2, RNPEP, TPST2, POLR3B, RGS3, MAML3, GLIPR2, LOC81691, BCL11A, SMTNL2, TSPYL6, TARS3, SLC46A3, ITFG2,
LIAT1, PARP14, GATD1, AURKAIP1, NMU, HDLBP, RND1, GSG1L, IRX6, ALPL, KIAA0513, GOLGA8A, DEF6, ZNF181, ELF4, RAB33B, MIR4488, LSR, SPIN1, SUFU, APBA2, CTSA, MST1, ITPR2, MCM3,
HIBADH, SFXN3, GRK6, TMEM267, COX7A2L, ZEB1-AS1, TMEM221, B3GNT6, CXorf58, RPP40, ANKRD2, CCDC7, CDC42SE2, JMJD8, OR8B8, SCN3B, SCAP, SLC19A1, LCP1, NSUN4, MUS81, FNDC5, LINC02913, MIR21, TRRAP,
SLC6A17, MC5R, LOC646938, BCS1L, WDR45B, PITPNM1, PUDP, FEM1A, NUMBL, SPR, TNFRSF12A, NUDCD2, RNF146, ZBTB7B, ADSL, SVIL, MS4A6E, RELT, MIR4309, COL6A2, BAIAP2, LINC00475, PKP4, BUB1, PRUNE1,
DENND3, NKD2, TIMM8A, EML6, ARID1B, DHFR, TTC7A, CFL1P1, KATNBL1, CHD1L, ZNF502, ZNF530, MIPEP, BDNF-AS, CCNA2, PLEKHO2, MIR375, PCBP3, TMEM106C, PNPLA3, KMT2D, RPS19, SGO1, ANP32E, SCARNA20,
TRPC1, MPV17, IFFO2, CACNA1S, IRS1, DDX6, RAC1, IRGQ, AREG, ENTREP2, EGR3, SEMA4B, CTDSPL2, ADAMTSL4, CSMD3, SNAI1, VPS13D, PRTG, KLHL11, MIR611, UGCG, RASSF8, CFAP126, TPD52L1, PCDHGA3,
EIF2B4, KDM2A, GDF9, MIR122, KIFAP3, LPA, PAFAH1B1, SECTM1, MBD6, HIRA, CDH24, APLP2, SURF4, HES6, CDC42EP1, CARMIL2, SLX1B-SULT1A4, TEX55, SAXO5, HOXA10, DUT, PASK, OLFML2B, MIR3200, TUBB2B

Gene set: CTCF_K562_hg19_4
